Organism: Xenopus laevis
Source: Gene Ontology annotations
Aspect: cellular component
Evidence codes: ISS sequence or structural similarity

Genes annotated directly (1):
- fkbp1a.L (FKBP prolyl isomerase 1A L homeolog): part of, ISS

GO term: ryanodine receptor complex
A voltage-gated calcium-release channel complex of the sarcoplasmic or endoplasmic reticulum. It plays an important role in the excitation-contraction (E-C) coupling of muscle cells. RyR comprises a family of ryanodine receptors, widely expressed throughout the animal kingdom.
Identifier: GO:1990425
Parent terms: is a voltage-gated calcium channel complex; is a endoplasmic reticulum protein-containing complex; part of sarcoplasmic reticulum membrane
